# Purine iModulon

Organism: Escherichia coli K-12 MG1655
Source: iModulonDB, dataset precise1k
Method: independent component analysis of an RNA expression compendium
Expression variance explained: 0.90%

Member genes:
- purK (b0522): 5-(carboxyamino)imidazole ribonucleotide synthase [Nucleotide transport and metabolism]
- purE (b0523): N(5)-carboxyaminoimidazole ribonucleotide mutase [Nucleotide transport and metabolism]
- folD (b0529): bifunctional 5,10-methylene-tetrahydrofolate dehydrogenase/ 5,10-methylene-tetrahydrofolate cyclohydrolase [Nucleotide transport and metabolism]
- pyrC (b1062): dihydroorotase [Nucleotide transport and metabolism]
- purB (b1131): adenylosuccinate lyase [Nucleotide transport and metabolism]
- add (b1623): adenosine deaminase [Nucleotide transport and metabolism]
- ydhC (b1660): putative transporter YdhC [Amino acid transport and metabolism]
- ydiJ (b1687): putative FAD-linked oxidoreductase [Energy production and conversion]
- purT (b1849): phosphoribosylglycinamide formyltransferase 2 [Nucleotide transport and metabolism]
- purF (b2312): amidophosphoribosyltransferase [Nucleotide transport and metabolism]
- cvpA (b2313): colicin V production protein [Function unknown]
- purC (b2476): phosphoribosylaminoimidazole-succinocarboxamide synthase [Nucleotide transport and metabolism]
- purM (b2499): phosphoribosylformylglycinamide cyclo-ligase [Nucleotide transport and metabolism]
- purN (b2500): phosphoribosylglycinamide formyltransferase 1 [Nucleotide transport and metabolism]
- glyA (b2551): serine hydroxymethyltransferase [Amino acid transport and metabolism]
- purL (b2557): phosphoribosylformylglycinamide synthetase [Nucleotide transport and metabolism]
- serA (b2913): phosphoglycerate dehydrogenase [Amino acid transport and metabolism]
- xanP (b3654): xanthine:H(+) symporter XanP [Nucleotide transport and metabolism]
- adeP (b3714): adenine:H(+) symporter [Function unknown]
- purD (b4005): phosphoribosylamine--glycine ligase [Nucleotide transport and metabolism]
- purH (b4006): bifunctional AICAR transformylase/IMP cyclohydrolase [Nucleotide transport and metabolism]
- ghxP (b4064): guanine/hypoxanthine transporter GhxP [Function unknown]

Regulator: PurR and ppGpp
Function: Purine transport and biosynthesis
Category: Uncharacterized
Overlap with the known regulon: precision 55%, recall 57%
